Organism: Homo sapiens
Source: Enrichr library DepMap WG CRISPR Screens Broad CellLines 2019
Set type: genes whose CRISPR knockout reduces the fitness of a cancer cell line
Resource: https://depmap.org/

Genes (259):
WNK4, EPC2, ANKRD52, SCYL1, DPRX, ARID1B, CEP85L, PPM1D, KIAA2013, CENPP, DPPA5, CDRT15P3, TMED9, MT2A, TUBA3C, EAF1, NT5C, LST1, KRTAP19-3, CHAMP1, ZNF536, ABHD17A, EPS8L3, RAD23B, MRPL51,
ATG16L2, MYO18A, CACNA1G, TRIM47, C19orf25, KIF2C, JOSD1, SIPA1, MTRF1L, ATP5MC1, C1orf74, DND1, NFKBIB, COQ5, SPTAN1, ZNF367, C17orf58, UBE2O, NTSR2, NDUFB2, GAB2, PIK3R2, UPF3A, STN1, KRTAP9-2,
RABL2A, KRTAP19-8, FDFT1, SLC4A1AP, GGN, CREB3L3, PRSS50, INSR, PYGM, OSBP, PPP1R14B, MAST3, TRAF4, RFK, CS, ASCL1, COA6, PHOX2A, CRYBB3, CSH2, DRGX, HNRNPA0, FAM20B, PGLS, SETD1B,
CTSF, TMEM167A, CENPF, BTF3, SLC25A20, SUPT20H, GPR137, WDR86, COX11, CFAP77, NPIPB5, DAZAP1, CCDC144A, ATG4D, ZACN, RBM4, KHDC1L, C1orf226, KRTAP10-9, AHCYL1, TSC22D2, GPR137C, KRTAP10-1, METTL23, IFNA13,
CEP55, RAB11FIP4, SGPP1, PGP, ENTREP3, CTBP2, CYFIP1, UBE3D, KMT5A, NXT1, SLC68A1, HEATR3, FZD9, U2AF1L4, FAM86C1P, MPPE1, NFE2L2, RASA4, COX10, TRIM49C, MICALL1, VTI1B, NUP50, RIPK3, H3C11,
KCNN1, EVA1C, ZNF282, CEP152, SLC14A1, POLQ, IPPK, LRRC3C, RBX1, FADS2, SPATA31J1, SLC7A11, ADAR, MDM2, EGLN3, USP21, NFE2L3, LTBP3, COA5, SEMA6B, ZNF85, NCOA3, DHRS13, VEZF1, PGCKA1,
SP2, ACLY, GGT1, USP17L5, SAFB, MAFK, GSC2, CBLN1, FAM219A, RAD1, AJM1, PALB2, SAFB2, IGF2BP3, H3C1, CNP, RAC3, NANOG, USE1, PIM3, LCN10, CYB561, OR2T33, RPP25L, MAP3K12,
ALX3, ATN1, FKBP10, DGKA, NAGLU, CD1D, PXN, ADAMTSL2, SOX10, LIMS1, GTF2F1, POLR1G, TRIP13, EP300, PIK3CA, MICOS13, RPL22L1, CRB2, SLC38A10, SLX9, EAPP, GRXCR1, OPA1, CCDC117, TMT1A,
GDE1, RFFL, TMEM235, CCDC182, BRIP1, ZNF169, ZNHIT1, TAF5L, TREML2, LIN54, PLEKHM1, LCE1E, HROB, ARRDC1, FREM3, LDB1, ADAT1, PRKAR2A, CTC1, SPICE1, ATP5PB, TPBGL, DIDO1, RFC1, STT3A,
RAB10, RHBDF2, NT5C3B, FOXL2, LIPM, IGSF3, PPIAL4D, KRTAP21-1, GATA3, KRTAP2-4, AREL1, PPFIA4, TRIT1, KRAS, TAF6L, SMARCA4, VPS54, IRS1, SLC3A2, IRS2, FURIN, CACNG4, ZNF24, LSM1, IGF2BP1,
MED27, TWF1, SH3RF2, ADAM11, WBP1L, OLFML2A, WDR48, FCGR1BP, ACVRL1

Gene set: COG-N-305
